Organism: Homo sapiens
Source: Enrichr library Jensen TISSUES
Set type: genes or proteins expressed in a tissue or cell type
Resource: http://tissues.jensenlab.org/

Genes (55):
ACE2, AIP, AKR1B1, ALG9, ALPL, ATP6V1H, AXIN1, BCL10, CALM1, CALM2, CALM3, CD40, CORO7, CORO7-PAM16, CPEB4, ENO1, EPCAM, F2RL3, FCRLB, GBP5, GCSAM, HSD17B11, IKZF3, IL10RA, ILDR1,
ITGA6, MED18, NCF2, NEDD9, NLRP12, NPM1, NUCLEOLIN, OAZ1, PAK4, PDCD11, PLA2G7, POU2AF1, PPP3CC, PRPF40A, RELT, RPL37, RPL4, SLC19A1, SP100, SP110, SYCE2, TCF3, TOR3A, TRAF1, TRAF3,
UST, VEZF1, VIM, WIPI2, ZNF701

Gene list: Lymphoma_cell
